# small gonad

Organism: Mus musculus (genes given as human orthologs)
Source: Harmonizome dataset MPO Gene-Phenotype Associations
Set type: phenotype
Association: gene-phenotype associations from phenotyping studies of knockout mice
Measurement: association by various assays depending on phenotype

Genes (399):
HFM1, SBF1, INHBA, CYP27B1, HORMAD2, CFTR, ELOVL2, TERT, PPM1D, BRCA2, RXFP2, PSAP, CDK2, ESR1, PTPN6, ACVR2A, GJA1, NEK1, CCDC169-SOHLH2, MLH1, AGPS, POLG, ASPM, PIWIL1, NHLH2,
SUN1, DAZAP1, SNRPE, DHH, OTX2, KATNAL1, ZNF148, MYBL1, TDRD5, MORC1, GALP, HOXA11, TMF1, GNRH1, HMOX1, NR5A1, MCPH1, JAM3, BGLAP, PLK4, HSPA2, CBX3, LEP, PCYT1B, MEIOB,
ROR2, LIMK2, TEX14, PLD6, AKAP9, DAZ2, MAN2A2, CNBD2, TEX12, ZNF384, FANCG, NKX2-1, DDX25, PSIP1, MOV10L1, MAD2L2, FHL5, SYCP1, FSHB, GTF2A1, STUB1, ZNF274, OCA2, BCO2, PAFAH1B1,
MLH3, DPY19L2, LHCGR, ATM, NKD1, FANCL, SPO11, ATN1, MCM9, FGF9, FANCA, PCSK1, FANCC, FNDC3A, NPPC, SPINK2, SOHLH1, EGR4, AGTPBP1, PROP1, CDKN2A, BMP4, CKS2, SOX3, TET1,
TGFB2, BCL2L2, LHB, MST1R, VRK1, EWSR1, CLPP, NPHP1, SPMAP2, INSL6, SYCE1, NOBOX, UBR2, TPST2, CENPB, DMC1, LIN28A, KITLG, KLHL10, IRS2, PTTG1, PIN1, SH2D3C, MNS1, ZGLP1,
SOX8, CYP19A1, FIGLA, CDK4, GHR, PFDN5, MAEL, GOLGA3, PLEKHA1, NR0B1, KISS1R, SH2B1, USP1, ING2, PTH2, VPS54, TRIP13, MDC1, PAFAH1B2, CDKN2D, SNORD50B, SLC26A4, CNOT7, INSL3, RAD18,
SIRT1, FADS2, ENO4, KATNB1, TDRD1, TDRD7, RXFP1, NR2C2, NR0B2, BMP8B, TBPL1, HDAC2, HELQ, MSH5, APC, CGA, PAX8, PTDSS2, KIF18A, PEPD, MAP2, TAF7L, CTCFL, GAL3ST1, PMS2,
ALKBH5, CIB1, SLC12A2, GAL, ATAT1, MARK2, DDX4, CLCN2, PTGS2, KDM3A, DNMT3L, SNORD50A, DEDD, SLC4A2, RABL2A, XPA, CCNA1, HSPA4, GTSF1, YBX2, POSTN, MEI4, SGO2, DMRTC2, HSD17B4,
PDPK1, NPR2, KIT, BUB1, PUM1, M1AP, ATR, FOXL2, UBB, CCND2, NPEPPS, IP6K1, FOXN1, AHR, SYCE2, RAD21L1, CYP26B1, LOC101929327, EGR1, VGF, NXF2, UTP14C, MAP7, RNF168, FANCM,
ADRA1B, PPP1CC, H2AX, CDKN2C, WT1, DRD2, LFNG, CAMK4, FANCD2, SGPL1, TKT, MCM8, PRDM9, GPRC6A, PUM2, TCF21, SNAI2, DHCR24, HMGA2, UBE3A, UBE2B, MSH4, MEI1, MIDN, SLX4,
EPB41L2, GNPAT, PROKR2, BRCA1, FSHR, CBX2, RANBP9, PATZ1, SLC19A2, DNAJA1, DMRT1, HIP1, TIAL1, LMTK2, AR, CPEB1, GTF2I, BCL2L1, TBC1D20, STC2, PANK2, SULT1E1, SEPTIN12, STRBP, SIAH1,
PRDX4, SP4, CRISP1, EHD4, STX2, PIWIL2, NANOS3, RAD51C, PEX7, PARL, HMGA1, YBX3, TP53, SOD1, SMAD1, LHX3, GNRHR, RNF17, HPRT1, CCNB1IP1, SPATA22, E2F1, SPAG16, TAF4B, REC8,
AFF4, ZFP42, FKBP6, TASP1, WWOX, ALMS1, NANOS2, SLC25A31, PHF13, GDF9, CLDN11, CHTF18, GGT1, GBA2, TINF2, OTX1, ETV5, NDC1, CADM1, ACOX1, PRDM1, RLN1, EHD1, CCNE2, PORCN,
DND1, TERC, BMAL1, CSF2, TDRD6, LIPE, NOS1, ARX, FUS, BOLL, SOX2, CYP11A1, SAFB, ARL4A, FOXC1, FZD1, EBF2, SYCP2, KL, PIWIL4, ZC3HC1, CUL4A, CTSV, EIF4G3, SYCE3,
RDH10, LIPC, HTR1B, HSP90AA1, HORMAD1, PEG3, NCOA1, HSF2, AGO4, BAX, JMJD1C, SIX5, RNF8, CREM, ALKBH1, TBPL2, TDRD9, HOXA10, FYN, LAMA2, SMC1B, TNF, ARID5B, TEX15, ZBTB16,
TDRKH, FXR1, EXO1, OVOL1, ADIPOR2, GADD45G, DYNLT2, LMNA, NCOA2, FOXP3, NOS3, ZP3, KISS1, NPC1, PAPOLB, LRAT, PICK1, PSMC3IP, EIF2S2, SYCP3, PTP4A2, ASZ1, RAD23B, WDR48

Link: http://www.informatics.jax.org/searches/Phat.cgi?id=MP:0001116
